# muscle cell cellular homeostasis

Organism: Danio rerio
Source: ZFIN single-gene phenotypes, by affected structure or process
Aspect: biological process

The cellular homeostatic process that preserves a muscle cell in a stable functional or structural state.

Genes whose perturbation gives this phenotype (1):
- flncb (filamin C, gamma b (actin binding protein 280)): (disrupted) flncb<p1cpej/p1cpej> (AB/TU) ZDB-PUB-120702-19

Identifier: GO:0046716
Parent terms: is a cellular homeostasis
